Organism: Sus scrofa
Source: Gene Ontology annotations
Aspect: biological process
Evidence codes: IBA biological aspect of ancestor; IEA electronic annotation

Genes annotated directly (2):
- CENPV (centromere protein V): involved in, IBA
- HELLS (helicase, lymphoid specific): involved in, IBA

Genes annotated directly: involved in, IEA (4):
- G2E3 (G2/M-phase specific E3 ubiquitin protein ligase)
- SUV39H1 (SUV39H1 histone lysine methyltransferase)
- SUV39H2 (SUV39H2 histone lysine methyltransferase)
- SIRT6 (sirtuin 6)

GO term: pericentric heterochromatin formation
The compaction of chromatin located adjacent to the CENP-A rich centromere 'central core' and characterized by methylation of histone H3K9, into heterochromatin, resulting in the repression of transcription at pericentric DNA.
Identifier: GO:0031508
Synonyms: centromere chromatin silencing; centromeric heterochromatin biosynthesis; centromeric heterochromatin formation; centromeric silencing; chromatin silencing at centromere; heterochromatic silencing at centromere
Parent terms: is a constitutive heterochromatin formation
